Organism: Homo sapiens
Source: miEAA, miRPathDB GO Biological process mature

microRNAs (6):
- hsa-miR-133b
- hsa-miR-200c-3p
- hsa-miR-203a-3p
- hsa-miR-3201
- hsa-miR-451a
- hsa-miR-4791

microRNA set: potassium ion transport
